cell motility
Danio rerio, ZFIN single-gene phenotypes, by affected structure or process

Any process involved in the controlled self-propelled movement of a cell that results in translocation of the cell from one place to another.

Identifier: GO:0048870
Synonyms: cell locomotion; movement of a cell
Parent terms: is a cellular process
Child terms with annotated genes: cilium or flagellum-dependent cell motility (9); cell migration (432); sperm motility (3)
Aspect: biological process
Further genes annotated only to more specific terms: 441

Genes whose perturbation gives this phenotype (2):
- mlxip (MLX interacting protein): (disrupted) kca6Tg + MO1-mlxip ZDB-PUB-201002-146
- iqgap3 (IQ motif containing GTPase activating protein 3): (disrupted) WT + MO1-iqgap3 ZDB-PUB-150820-4
